Organism: Canis lupus familiaris
Source: Gene Ontology annotations
Aspect: molecular function
Evidence codes: IBA biological aspect of ancestor; IEA electronic annotation

Genes annotated directly (7):
- A0A8I3N4M9: enables, IBA; IEA
- A0A8I3PF49: enables, IBA
- BRF2 (BRF2 RNA polymerase III transcription initiation factor subunit): enables, IEA; IBA
- DR1 (down-regulator of transcription 1): enables, IBA; IEA
- GTF2B (general transcription factor IIB): enables, IEA; IBA
- TAF1 (TATA-box binding protein associated factor 1): enables, IEA; IBA
- TAF12 (TATA-box binding protein associated factor 12): enables, IBA; IEA

Genes annotated directly: enables, IEA (14):
AHR BRF1 BTAF1 CAND2 DRAP1 ESR1 GTF2A1 NR3C1 NR3C2 RUVBL1 RUVBL2 TAF11 THRA YEATS2

GO term: TBP-class protein binding
Binding to a member of the class of TATA-binding proteins (TBP), including any of the TBP-related factors (TRFs).
Identifier: GO:0017025
Parent terms: is a general transcription initiation factor binding
